GO term: regulation of retinoic acid receptor signaling pathway
Species: Canis lupus familiaris
Database: Gene Ontology annotations
Description: Any process that modulates the frequency, rate or extent of retinoic acid receptor signaling pathway activity.
Identifier: GO:0048385
Synonyms: regulation of RAR signaling pathway; regulation of retinoic acid receptor signalling pathway
Parent terms: is a regulation of intracellular signal transduction
Regulates: regulates retinoic acid receptor signaling pathway
Child terms with annotated genes: positive regulation of retinoic acid receptor signaling pathway (3); negative regulation of retinoic acid receptor signaling pathway (3)
Aspect: biological process
Evidence codes: IBA biological aspect of ancestor; IEA electronic annotation

Genes annotated directly (1):
- DHRS3 (dehydrogenase/reductase 3): involved in, IBA; IEA

Further genes annotated to more specific terms (6):
CALR, CNOT1, EZH2, KLF2, NR2C1, TRIM16
